Disease: pilocytic astrocytoma
Species: Homo sapiens
Database: Rat Genome Database disease ontology annotations
Description: A childhood low-grade glioma that is characterized by cells that look like fibers when viewed under a microscope and is located in the brain.
Identifier: DOID:4851
Synonyms: grade I astrocytic tumor; piloid astrocytoma
Parent terms: is a childhood low-grade glioma; is a malignant astrocytoma
Child terms with annotated genes: pilomyxoid astrocytoma (2); childhood pilocytic astrocytoma (1)
Evidence codes: IAGP association of genotype and phenotype

Genes annotated directly (19):
- BRAF (B-Raf proto-oncogene, serine/threonine kinase): IAGP from ClinVar PMID:16501605; IAGP from ClinVar PMID:19363522; IAGP from ClinVar PMID:20156809; 1 more
- CBL (Cbl proto-oncogene): IAGP from ClinVar PMID:19571318
- CREBBP (CREB binding lysine acetyltransferase): IAGP from ClinVar PMID:27993330
- DNMT3A (DNA methyltransferase 3 alpha): IAGP from ClinVar PMID:23849776
- EIF1AX (eukaryotic translation initiation factor 1A X-linked): IAGP from ClinVar PMID:23793026
- FGFR1 (fibroblast growth factor receptor 1): IAGP from ClinVar PMID:10918587; IAGP from ClinVar PMID:23583981
- FLCN (folliculin): IAGP from ClinVar PMID:15852235
- KRAS (KRas proto-oncogene, GTPase): IAGP from ClinVar PMID:15696205
- MAP2K1 (mitogen-activated protein kinase kinase 1): IAGP from ClinVar PMID:23583981
- NF1 (neurofibromin 1): IAGP from ClinVar PMID:10712197; IAGP from ClinVar PMID:1568247
- PALB2 (partner and localizer of BRCA2): IAGP from ClinVar PMID:25741868
- PIK3CA (phosphatidylinositol-4,5-bisphosphate 3-kinase catalytic subunit alpha): IAGP from ClinVar PMID:20569675
- PTPN11 (protein tyrosine phosphatase non-receptor type 11): IAGP from ClinVar PMID:11704759; IAGP from ClinVar PMID:11992261; IAGP from ClinVar PMID:12161469; 1 more
- RAD52 (RAD52 DNA repair protein): IAGP from ClinVar PMID:25741868
- RAD54L (RAD54 like): IAGP from ClinVar PMID:25741868
- RAF1 (Raf-1 proto-oncogene, serine/threonine kinase): IAGP from ClinVar PMID:27273450
- SDHA (succinate dehydrogenase complex flavoprotein subunit A): IAGP from ClinVar PMID:20484225
- SETD2 (SET domain containing 2, histone lysine methyltransferase): IAGP from ClinVar PMID:23417712; IAGP from ClinVar PMID:27993330
- TP53 (tumor protein p53): IAGP from ClinVar PMID:27759562

Further genes annotated to more specific terms (1):
MAPK1
